Gene set: 20459861-TableS3b
Species: Homo sapiens
Database: Harmonizome dataset GeneSigDB Published Gene Signatures
Study: PMID:20459861
Link: http://genesigdb.org/genesigdb/signaturedetail.jsp?signatureId=20459861-TableS3b
Set type: PubMedID
Association: gene-PubMedID associations by PubMedID of publication reporting gene signature
Measurement: association by data aggregation

Genes (12):
PDE6B, ITPR1, TF, ITPR3, PDE6A, PDE6C, CAMK2B, ITPR2, DAG1, PDE6D, NFAT5, CAMK2G
